mismatch repair involved in maintenance of fidelity involved in DNA-dependent DNA replication
Arabidopsis thaliana, Gene Ontology annotations

A mismatch repair process that corrects errors introduced that ensures the accuracy of DNA replication.

Identifier: GO:0070716
Parent terms: is a mismatch repair; part of DNA-templated DNA replication maintenance of fidelity
Child terms with annotated genes: ribonucleotide excision repair (1)
Aspect: biological process
Evidence codes: IMP mutant phenotype

Genes annotated directly (1):
- AT1G79950 (RAD3-like DNA-binding helicase protein): involved in, IMP PMID:25516598; IMP PMID:25595823

Further genes annotated to more specific terms (1):
- AT2G25100 (Polynucleotidyl transferase, ribonuclease H-like superfamily protein)
